# localized osteosarcoma

Organism: Homo sapiens
Source: Rat Genome Database disease ontology annotations
Evidence codes: IMP mutant phenotype

An osteosarcoma that is confined to a specific site without evidence of spread to other anatomic sites.

Genes annotated directly (1):
- CCNG1 (cyclin G1): treatment, IMP PMID:9322869

Identifier: DOID:3356
Synonyms: localised osteogenic sarcoma; localised osteosarcoma; localized osteogenic sarcoma
Parent terms: is a osteosarcoma
